Organism: Homo sapiens
Source: TransmiR v3, ChIP-seq

Level 1: binding at a predicted promoter (316):
hsa-let-7a-3, hsa-let-7b, hsa-let-7e, hsa-mir-1-2, hsa-mir-103a-2, hsa-mir-10522, hsa-mir-10524, hsa-mir-10525, hsa-mir-106a, hsa-mir-107, hsa-mir-11399, hsa-mir-1181, hsa-mir-1182, hsa-mir-1200, hsa-mir-12125, hsa-mir-12136, hsa-mir-1231, hsa-mir-124-1, hsa-mir-124-2, hsa-mir-1244-1, hsa-mir-1250, hsa-mir-1252, hsa-mir-1255b-2, hsa-mir-125a, hsa-mir-1262,
hsa-mir-1263, hsa-mir-1265, hsa-mir-1267, hsa-mir-1276, hsa-mir-1282, hsa-mir-1283-1, hsa-mir-129-2, hsa-mir-1293, hsa-mir-1295b, hsa-mir-1296, hsa-mir-1301, hsa-mir-1302-4, hsa-mir-1302-6, hsa-mir-1303, hsa-mir-1323, hsa-mir-133a-1, hsa-mir-135b, hsa-mir-146b, hsa-mir-148a, hsa-mir-1825, hsa-mir-1843, hsa-mir-18b, hsa-mir-1908, hsa-mir-193a, hsa-mir-199a-2,
hsa-mir-19b-2, hsa-mir-205, hsa-mir-2054, hsa-mir-20b, hsa-mir-21, hsa-mir-211, hsa-mir-214, hsa-mir-219a-2, hsa-mir-22, hsa-mir-28, hsa-mir-3123, hsa-mir-3128, hsa-mir-3131, hsa-mir-3134, hsa-mir-3140, hsa-mir-3143, hsa-mir-3145, hsa-mir-3150a, hsa-mir-3151, hsa-mir-3152, hsa-mir-3155a, hsa-mir-3156-3, hsa-mir-3160-1, hsa-mir-3160-2, hsa-mir-3169,
hsa-mir-3170, hsa-mir-3174, hsa-mir-3181, hsa-mir-3198-2, hsa-mir-3200, hsa-mir-320b-1, hsa-mir-320c-2, hsa-mir-330, hsa-mir-338, hsa-mir-3605, hsa-mir-3615, hsa-mir-3617, hsa-mir-3619, hsa-mir-3622a, hsa-mir-363, hsa-mir-3650, hsa-mir-3661, hsa-mir-3678, hsa-mir-3680-2, hsa-mir-3681, hsa-mir-3686, hsa-mir-3714, hsa-mir-371a, hsa-mir-372, hsa-mir-373,
hsa-mir-378d-2, hsa-mir-3910-2, hsa-mir-3915, hsa-mir-3926-2, hsa-mir-3927, hsa-mir-3936, hsa-mir-3942, hsa-mir-4256, hsa-mir-4257, hsa-mir-4263, hsa-mir-4269, hsa-mir-4270, hsa-mir-4283-1, hsa-mir-4283-2, hsa-mir-4297, hsa-mir-4300, hsa-mir-4304, hsa-mir-4305, hsa-mir-4309, hsa-mir-4312, hsa-mir-4423, hsa-mir-4427, hsa-mir-4433a, hsa-mir-4435-1, hsa-mir-4438,
hsa-mir-4447, hsa-mir-4448, hsa-mir-4451, hsa-mir-4455, hsa-mir-4462, hsa-mir-4464, hsa-mir-4471, hsa-mir-4472-2, hsa-mir-4473, hsa-mir-4474, hsa-mir-4481, hsa-mir-4486, hsa-mir-4488, hsa-mir-4492, hsa-mir-450a-1, hsa-mir-450a-2, hsa-mir-450b, hsa-mir-4518, hsa-mir-4524a, hsa-mir-4526, hsa-mir-4530, hsa-mir-4644, hsa-mir-4663, hsa-mir-4667, hsa-mir-4671,
hsa-mir-4677, hsa-mir-4681, hsa-mir-4696, hsa-mir-4699, hsa-mir-4703, hsa-mir-4704, hsa-mir-4708, hsa-mir-4709, hsa-mir-4712, hsa-mir-4718, hsa-mir-4721, hsa-mir-4726, hsa-mir-4728, hsa-mir-4729, hsa-mir-4733, hsa-mir-4734, hsa-mir-4740, hsa-mir-4745, hsa-mir-4751, hsa-mir-4763, hsa-mir-4767, hsa-mir-4768, hsa-mir-4770, hsa-mir-4777, hsa-mir-4778,
hsa-mir-4781, hsa-mir-4782, hsa-mir-4783, hsa-mir-4794, hsa-mir-4796, hsa-mir-4802, hsa-mir-484, hsa-mir-492, hsa-mir-498, hsa-mir-499a, hsa-mir-5002, hsa-mir-504, hsa-mir-505, hsa-mir-5093, hsa-mir-512-1, hsa-mir-512-2, hsa-mir-513a-2, hsa-mir-515-1, hsa-mir-515-2, hsa-mir-5186, hsa-mir-5190, hsa-mir-5191, hsa-mir-519c, hsa-mir-519e, hsa-mir-520a,
hsa-mir-520e, hsa-mir-520f, hsa-mir-526b, hsa-mir-542, hsa-mir-548aa-1, hsa-mir-548aa-2, hsa-mir-548ae-2, hsa-mir-548an, hsa-mir-548ao, hsa-mir-548as, hsa-mir-548av, hsa-mir-548bb, hsa-mir-548bc, hsa-mir-548c, hsa-mir-548d-2, hsa-mir-548e, hsa-mir-548f-4, hsa-mir-548f-5, hsa-mir-548q, hsa-mir-548s, hsa-mir-548v, hsa-mir-548z, hsa-mir-550b-1, hsa-mir-554, hsa-mir-555,
hsa-mir-5581, hsa-mir-5582, hsa-mir-5584, hsa-mir-5585, hsa-mir-5586, hsa-mir-5588, hsa-mir-564, hsa-mir-568, hsa-mir-5681b, hsa-mir-5684, hsa-mir-5688, hsa-mir-5703, hsa-mir-578, hsa-mir-5787, hsa-mir-592, hsa-mir-597, hsa-mir-600, hsa-mir-604, hsa-mir-607, hsa-mir-6070, hsa-mir-6073, hsa-mir-6078, hsa-mir-6079, hsa-mir-6080, hsa-mir-6083,
hsa-mir-6124, hsa-mir-613, hsa-mir-6132, hsa-mir-6134, hsa-mir-619, hsa-mir-625, hsa-mir-629, hsa-mir-630, hsa-mir-636, hsa-mir-642b, hsa-mir-6505, hsa-mir-6506, hsa-mir-6510, hsa-mir-6515, hsa-mir-657, hsa-mir-661, hsa-mir-670, hsa-mir-671, hsa-mir-6721, hsa-mir-6728, hsa-mir-6730, hsa-mir-6731, hsa-mir-6736, hsa-mir-6738, hsa-mir-6740,
hsa-mir-6758, hsa-mir-6759, hsa-mir-6764, hsa-mir-6779, hsa-mir-6780a, hsa-mir-6784, hsa-mir-6796, hsa-mir-6800, hsa-mir-6805, hsa-mir-6828, hsa-mir-6843, hsa-mir-6861, hsa-mir-6868, hsa-mir-6882, hsa-mir-6887, hsa-mir-6889, hsa-mir-7107, hsa-mir-7112, hsa-mir-7156, hsa-mir-7515, hsa-mir-7706, hsa-mir-7848, hsa-mir-7973-1, hsa-mir-7973-2, hsa-mir-7978,
hsa-mir-8063, hsa-mir-8076, hsa-mir-8086, hsa-mir-873, hsa-mir-874, hsa-mir-876, hsa-mir-9-1, hsa-mir-9-3, hsa-mir-92a-2, hsa-mir-938, hsa-mir-941-1, hsa-mir-941-2, hsa-mir-941-3, hsa-mir-941-4, hsa-mir-941-5, hsa-mir-99b

Level 2: binding at a promoter supported by high-throughput data (101):
- hsa-let-7c
- hsa-mir-101-1
- hsa-mir-1243
- hsa-mir-1248
- hsa-mir-125b-2
- hsa-mir-1273d
- hsa-mir-1307
- hsa-mir-148b
- hsa-mir-181a-1
- hsa-mir-181b-1
- hsa-mir-204
- hsa-mir-2116
- hsa-mir-2909
- hsa-mir-301a
- hsa-mir-302a
- hsa-mir-302b
- hsa-mir-302c
- hsa-mir-302d
- hsa-mir-30b
- hsa-mir-30d
- hsa-mir-3115
- hsa-mir-3119-2
- hsa-mir-3130-2
- hsa-mir-3137
- hsa-mir-3146
- hsa-mir-3162
- hsa-mir-3173
- hsa-mir-3175
- hsa-mir-320b-2
- hsa-mir-33a
- hsa-mir-3607
- hsa-mir-3610
- hsa-mir-3611
- hsa-mir-3662
- hsa-mir-367
- hsa-mir-3671
- hsa-mir-3919
- hsa-mir-3940
- hsa-mir-4296
- hsa-mir-4434
- hsa-mir-4458
- hsa-mir-4485
- hsa-mir-4517
- hsa-mir-4522
- hsa-mir-454
- hsa-mir-4658
- hsa-mir-4690
- hsa-mir-4727
- hsa-mir-4748
- hsa-mir-4750
- hsa-mir-4803
- hsa-mir-4804
- hsa-mir-5011
- hsa-mir-5187
- hsa-mir-548d-1
- hsa-mir-548f-1
- hsa-mir-548o-2
- hsa-mir-5702
- hsa-mir-580
- hsa-mir-582
- hsa-mir-583
- hsa-mir-601
- hsa-mir-603
- hsa-mir-605
- hsa-mir-611
- hsa-mir-628
- hsa-mir-638
- hsa-mir-648
- hsa-mir-6516
- hsa-mir-664a
- hsa-mir-6735
- hsa-mir-6739
- hsa-mir-6743
- hsa-mir-6748
- hsa-mir-6749
- hsa-mir-6750
- hsa-mir-6781
- hsa-mir-6785
- hsa-mir-6786
- hsa-mir-6791
- hsa-mir-6793
- hsa-mir-6801
- hsa-mir-6802
- hsa-mir-6803
- hsa-mir-6804
- hsa-mir-6823
- hsa-mir-6824
- hsa-mir-6833
- hsa-mir-6835
- hsa-mir-6851
- hsa-mir-6862-1
- hsa-mir-6862-2
- hsa-mir-6877
- hsa-mir-6878
- hsa-mir-7110
- hsa-mir-7150
- hsa-mir-8082
- hsa-mir-922
- hsa-mir-933
- hsa-mir-942
- hsa-mir-99a

Transcription factor: OTX2 (orthodenticle homeobox 2)
